Organism: Saccharomyces cerevisiae S288C
Source: Gene Ontology annotations
Aspect: biological process
Evidence codes: IDA direct assay; IEA electronic annotation; IEP expression pattern; ISS sequence or structural similarity

Genes annotated directly (3):
- EMI2 (putative glucokinase): involved in, IDA PMID:34354536; IEA
- SOR2 (L-iditol 2-dehydrogenase SOR2): involved in, ISS PMID:10938079
- SOR1 (L-iditol 2-dehydrogenase SOR1): involved in, IEP PMID:8125328

Genes annotated directly: involved in, IEA (4):
GLK1, GAL10, HXK2, HXK1

Further genes annotated to more specific terms (61):
ADH5, FBP1, RBS1, ALD4, GAL3, PGI1, MAE1, FBP26, DPM1, ALD6, PCK1, YHR210C, PGM1, RGT1, FBA1, ZWF1, PYC2, TDH3, PGM2, TDH2, NGK1, YNR071C, ALD2, DOG1, SDL1,
ADH1, XYL2, PDC1, PDC5, GPM3, ADH2, MDH2, PSA1, PYC1, ADH3, GAL1, ENO2, PFK2, RBH2, STD1, ADH4, ENO1, TDH1, GAL80, GPM1, DOG2, PYK2, PDC6, GAL4, PGK1,
PFK1, CDC19, GPM2, PMI40, GAL7, ALD5, GRE3, GAL2, TPI1, SEC53, AMS1

GO term: hexose metabolic process
The chemical reactions and pathways involving a hexose, any monosaccharide with a chain of six carbon atoms in the molecule.
Identifier: GO:0019318
Synonyms: hexose metabolism
Parent terms: is a monosaccharide metabolic process
Child terms with annotated genes: fructose metabolic process (5); glucose metabolic process (48); galactose metabolic process (13); mannose metabolic process (9); hexose biosynthetic process (20); hexose catabolic process (43)
